# all-trans-retinyl-ester hydrolase, 11-cis retinol forming activity

Organism: Macaca mulatta
Source: Gene Ontology annotations
Aspect: molecular function
Evidence codes: IBA biological aspect of ancestor; IEA electronic annotation; ISS sequence or structural similarity

Catalysis of the reaction: H2O + all-trans-retinyl ester = 11-cis-retinol + fatty acid.

Genes annotated directly (1):
- RPE65 (retinoid isomerohydrolase RPE65): enables, IEA; IBA; ISS

Identifier: GO:0052885
Parent terms: is a carboxylic ester hydrolase activity
